Organism: Rattus norvegicus
Source: Gene Ontology annotations
Aspect: molecular function
Evidence codes: IDA direct assay; IEA electronic annotation; ISO sequence orthology

Genes annotated directly (3):
- Inpp5f (inositol polyphosphate-5-phosphatase F): enables, ISO
- Inpp5k (inositol polyphosphate-5-phosphatase K): enables, IEA; ISO
- Synj1 (synaptojanin 1): enables, IDA PMID:8552192; ISO

Shown not to apply (1):
- Inpp5f : enables, ISO

Further genes annotated to more specific terms (11):
- Fig4 (FIG4 phosphoinositide 5-phosphatase)
- Inpp5b (inositol polyphosphate-5-phosphatase B)
- Inpp5d (inositol polyphosphate-5-phosphatase D)
- Inpp5e (inositol polyphosphate-5-phosphatase E)
- Inpp5j (inositol polyphosphate-5-phosphatase J)
- Inppl1 (inositol polyphosphate phosphatase-like 1)
- Ocrl (OCRL, inositol polyphosphate-5-phosphatase)
- Plcd1 (phospholipase C, delta 1)
- Ptpmt1 (protein tyrosine phosphatase, mitochondrial 1)
- Ptprq (protein tyrosine phosphatase, receptor type, Q)
- Synj2 (synaptojanin 2)

GO term: phosphatidylinositol phosphate 5-phosphatase activity
Catalysis of the removal of the 5-phosphate group of a phosphatidylinositol phosphate.
Identifier: GO:0034595
Synonyms: phosphoinositide 5-phosphatase activity; polyphosphoinositol lipid 5-phosphatase activity
Parent terms: is a phosphatidylinositol phosphate phosphatase activity
Child terms with annotated genes: phosphatidylinositol-4,5-bisphosphate 5-phosphatase activity (11); phosphatidylinositol-3,4,5-trisphosphate 5-phosphatase activity (10); phosphatidylinositol-3,5-bisphosphate 5-phosphatase activity (3); phosphatidylinositol-5-phosphate phosphatase activity (2)
